microRNA set: Gna11
Species: Mus musculus
Database: miEAA, miRTarBase mature

microRNAs (1):
mmu-miR-190a-5p
